Gene list: ZNF263
Species: Homo sapiens
Database: Harmonizome dataset Pathway Commons Protein-Protein Interactions
Description: zinc finger protein 263.  (NCBI Entrez Gene Database, 10127)
Link: http://www.ncbi.nlm.nih.gov/gene/10127
Set type: interacting protein
Association: protein-protein associations from low-throughput or high-throughput protein-protein interaction data
Measurement: association by data aggregation

Genes (12):
SCAND1, TAF1, PLEKHF2, SPG21, PCBD1, EFEMP2, DVL2, ZNF446, ZSCAN1, NME7, TRIM41, SUFU
